EDF1 (endothelial differentiation related factor 1)
Homo sapiens, RegNetwork

Targets (14):
- PPARG (peroxisome proliferator activated receptor gamma)
- RXRA (retinoid X receptor alpha)
- PRKCA (protein kinase C alpha)
- CREB1 (cAMP responsive element binding protein 1)
- CALM1 (calmodulin 1)
- TAF1 (TATA-box binding protein associated factor 1)
- NR5A1 (nuclear receptor subfamily 5 group A member 1)
- CALM2 (calmodulin 2)
- TBP (TATA-box binding protein)
- CALM3 (calmodulin 3)
- NR5A2 (nuclear receptor subfamily 5 group A member 2)
- ATF2 (activating transcription factor 2)
- ATF1 (activating transcription factor 1)
- NR1H3 (nuclear receptor subfamily 1 group H member 3)
